# primary spontaneous pneumothorax

Organism: Homo sapiens
Source: Alliance of Genome Resources disease annotations
Evidence codes: IAGP association of genotype and phenotype; IEP expression pattern

A pneumothorax that is characterized by an abnormal accumulation of air in the space between the lungs and the chest cavity that can result in the partial or complete collapse of a lung.

Associated genes (2):
- FLCN (folliculin): implicated, IAGP
- LBP (lipopolysaccharide binding protein): marker, IEP PMID:15219004

Identifier: DOID:0080218
Synonyms: familial spontaneous pneumothorax
Parent terms: is a pneumothorax
